# regulation of vesicle-mediated transport (GO:0060627)

Organism: Mus musculus
Source: miEAA, GO Annotations indirect mature

microRNAs (11):
- mmu-miR-144-3p
- mmu-miR-451a
- mmu-miR-875-5p
- mmu-miR-350-3p
- mmu-miR-340-5p
- mmu-miR-149-5p
- mmu-miR-669f-3p
- mmu-miR-101b-3p
- mmu-miR-34c-5p
- mmu-miR-291b-3p
- mmu-miR-124-3p
